Organism: Mus musculus
Source: Alliance of Genome Resources curated wild-type expression
Aspect: anatomical structure

Genes expressed here (5):
- Chrng (cholinergic receptor, nicotinic, gamma polypeptide): (TS23, RNA in situ) PMID:21267068
- Mettl21c (methyltransferase 21C, AARS1 lysine): (TS28, western) PMID:29719249
- Musk (muscle, skeletal, receptor tyrosine kinase): (TS24, RNA in situ) PMID:8892231
- Pygm (muscle glycogen phosphorylase): (TS23, RNA in situ) PMID:21267068
- Tmem14c (transmembrane protein 14C): (TS23, RNA in situ) PMID:21267068

Structure: gluteus maximus
Identifier: EMAPA:18527
Parent terms: is a gluteal muscle; part of pelvic girdle musculature
